Organism: Homo sapiens
Source: miEAA, miRTarBase mature

microRNAs (23):
- hsa-let-7c-5p
- hsa-miR-100-3p
- hsa-miR-103a-2-5p
- hsa-miR-125a-5p
- hsa-miR-141-3p
- hsa-miR-26b-5p
- hsa-miR-3187-3p
- hsa-miR-335-5p
- hsa-miR-338-3p
- hsa-miR-4435
- hsa-miR-4691-5p
- hsa-miR-4701-5p
- hsa-miR-4778-3p
- hsa-miR-548s
- hsa-miR-588
- hsa-miR-652-3p
- hsa-miR-6749-3p
- hsa-miR-6752-3p
- hsa-miR-6756-3p
- hsa-miR-6792-3p
- hsa-miR-6875-3p
- hsa-miR-7113-3p
- hsa-miR-9-3p

microRNA set: TAZ
